Kinase: INSRR (insulin receptor related receptor)
Species: Homo sapiens
Database: KEA3, GTEx.coexp library
Content: genes co-expressed with the kinase across GTEx samples

Co-expressed genes (300):
MAGEB3, CENPS, ELOF1, RNF17, ZCWPW1, SYCP1, RNF212B, CPSF1, SRC, DAZL, DMRTC2, ADAM28, SCNN1D, CCDC172, FSIP2, SCAND3, PRKAB1, SPATA20, DHX30, ATP4A, MPC2, TOPAZ1, PALM3, SYNGR4, C5orf47,
HNF1A-AS1, MAGEC2, MYRF, TSC2, SUGP2, CHRNB4, SHOC1, CATSPER2, DCAF12L1, CBLIF, MAGEA3, KCNE2, MYH13, PTDSS2, TMEM174, RNASE1, KEL, CCKBR, DCAF8L1, CCDC73, PRDM16-DT, ATP7B, SLC25A35, KASH5, GDPD4,
PAGE1, BRD8, STX18, ASZ1, PIK3C2G, LINC00554, LINC01606, VSIG1, FRMD1, B4GALNT3, FATE1, GPER1, POMT2, AXDND1, ESX1, ATXN2L, LINC01788, TAFA3, AKR7A3, WDR90, STAG3, ATP6V0D2, MSI1, LINC01019, RFLNA,
TAF7L, GSTM3, PDILT, CHIA, SLC52A3, LINC00261, MOV10L1, ZMYND19, ACTL8, GKN1, GATA6-AS1, MAGEB6, PRR23A, PASD1, TEX15, ANXA10, CYSTM1, MEIOB, EZHIP, BSDC1, C20orf96, CCNB3, STARD10, TMEM238L, EPN1,
LINC00365, POMT1, LIPF, FMR1NB, CCDC183, COL2A1, CNTD1, COLCA1, DEFB123, TDRD1, C21orf140, DGKD, CLDN18, GPR137, HNRNPA2B1, ACSS1, TSPYL5, SLC12A3, XYLT2, PPP6R2, LUZP4, SUPT5H, ERLN, TRIM73, MECOM,
TEX19, NXF3, CTCFL, FBXO47, FOXI1, SLC6A2, CHEK2P2, SULT1C5P, CST9L, CLCNKB, VWA2, SYCE1, SPO11, CLEC18C, BSG, CHRM3-AS2, LINC01020, PDXDC1, MAGEB2, NTRK1, MAGEB1, TMEM213, IFT122, ME3, KCTD19,
MAGEA10, TAOK2, PGA3, SLC4A9, WNK3, NPAP1, MAGEB4, GHRL, CCSER1, IZUMO1, ARHGEF11, TMEM161B, LHX5, SLC9A4, STK36, LINC01977, PRR23B, TEX101, DCAF4L2, MAJIN, C9orf152, CRAMP1, MAP3K21, SULT1C2, ABCA17P,
MUC5AC, TBCD, MAGEB10, TFDP3, SYCP3, LINC01594, STK31, CACFD1, PGA5, HMOX2, KIAA1210, POU4F2, ALDH1A1, HLTF, PPP4R3C, KIAA1958, INTS1, TRIM74, FER1L4, SSX3, SLC38A11, SGSM3, SLC4A2, MAGEA1, KCNQ1,
SERPINA5, POLR2A, PGC, FOXP4, GLUD2, LINC00605, PRSS38, NCOA7-AS1, RAP1GAP2, CAPN8, CA9, ANHX, RFX6, CLIC6, PRDM9, SLC22A8, ATP6V1G3, TRIM28, PILRB, GGA1, GKN2, SYCP2, NPHS2, RAD51AP2, GATA5,
DMRT1, TERB1, TRIM71, IFI27L1, PPP1R37, PTH1R, PGA4, CXCL17, TFF2, CCDC154, ASB9, TDRD12, LINC02381, ATP4B, PSCA, CHGA, C18orf63, STKLD1, SMIM11, TRIM50, HDAC6, GPRC5C, CCKAR, HID1, SNX14,
TRPC5OS, PCBP2, MATCAP2, MEIOSIN, EPPIN, MAGEA4, ZNF541, PRDM7, BTBD18, ESRRG, SEPTIN14, MUC1, CTSE, TEX14, TTC39A, DNAH14, MAGEC1, MUC6, CIC, SMC1B, GAK, PRRC2A, PNMA6E, DEFB119, TRIM60,
SLC60A1, VCX3A, SLC26A9, TDRD5, BSND, TDRD6, RTL9, PABPN1, PRND, FOXR2, VSIG2, TSPYL6, TDRG1, SRRT, TMEM52B, CMTR1, TFF1, MIOX, PRAME, TOX3, REC8, RBMXL3, DPEP3, ISYNA1, WDR97
